heroin abuse
Homo sapiens, DisGeNET, all sources

UMLS: C0600241
Class: Mental or Behavioral Dysfunction

Score 0.3 or more (9):
DRD2, OPRM1, BDNF, GABRA2, LEP, NGF, POMC, ADIPOQ, RETN

Score below 0.1, mostly text-mined (13):
BCHE, DRD4, HTR2A, COMT, DRD3, ELK1, HTR1B, ICAM1, MAOA, SGCG, SLC6A4, TNF, HPGDS
